# succinyl-CoA catabolic process

Organism: Gallus gallus
Source: Gene Ontology annotations
Aspect: biological process
Evidence codes: IEA electronic annotation; ISS sequence or structural similarity

The chemical reactions and pathways resulting in the breakdown of succinyl-CoA.

Genes annotated directly (1):
- NUDT19 (nudix hydrolase 19): involved in, ISS; IEA

Identifier: GO:1901289
Synonyms: succinyl-CoA breakdown; succinyl-CoA catabolism; succinyl-CoA degradation
Parent terms: is a succinyl-CoA metabolic process; is a sulfur compound catabolic process; is a purine-containing compound catabolic process; is a nucleoside phosphate catabolic process
